olfactory cortex development
Rattus norvegicus, Gene Ontology annotations

The progression of the olfactory cortex over time from its initial formation until its mature state. The olfactory cortex is involved in the perception of smell. It receives input from the olfactory bulb and is responsible for the identification of odors.

Identifier: GO:0021989
Parent terms: is a animal gross anatomical part developmental process; part of olfactory lobe development
Aspect: biological process
Evidence codes: ISO sequence orthology

Genes annotated directly (1):
- Atp1a2 (ATPase Na+/K+ transporting subunit alpha 2): acts upstream of or within, ISO
